Denys-Drash syndrome
Rattus norvegicus, Rat Genome Database disease ontology annotations

A syndrome that is characterized by the association of diffuse mesangial sclerosis (DMS), male pseudohermaphroditism with a 46,XY karyotype, and nephroblastoma that derives from an abnormality in the WT1 gene (Wilms' tumor suppressor gene).

Identifier: DOID:3764
Synonyms: DDS; Drash syndrome; nephropathy, Wilms tumor, and genital anomalies; pseudohermaphroditism, nephron disorder and Wilms' tumor; Wilms tumor and pseudohermaphroditism; Wilms tumor and pseudo- or true hermaphroditism
Parent terms: is a autosomal dominant disease; is a nephroblastoma; is a syndrome; is a 46, XY Disorders of Sex Development
Evidence codes: ISO sequence orthology; ISS sequence or structural similarity

Genes annotated directly (2):
- Wt1 (WT1 transcription factor): ISO from CTD; ISO from OMIM; ISO from ClinVar PMID:10094551; 2 more
- Ar (androgen receptor): ISO PMID:16245160
